BHLHE40 (basic helix-loop-helix family member e40)
Homo sapiens, ChEA3, ARCHS4 co-expression library

Content: the 300 genes whose expression follows the factor's most closely across public RNA-seq samples

Co-expressed genes (300):
FOSL2, FURIN, CSRNP1, NFKB2, ZFP36, MEF2D, ZC3H12A, PIM3, STAT3, DUSP5, TNIP1, GADD45B, KDM2A, PER1, BCL3, MCL1, NFKBIA, TNFAIP3, NDRG1, MKNK2, MINK1, PATL1, PPTC7, TICAM1, FBRS,
MAFK, RAPGEF1, SEMA7A, PFKFB3, ITPRIP, SBNO2, AHR, JUNB, MLLT6, LENG8, SRRM2, DNM2, SOCS3, MYO1G, MED15, ELF4, CRTC2, MSN, DUSP4, SERTAD2, ETS2, STAT6, ATXN2L, DDIT4, MAPKAPK2,
ICAM1, PIM1, TIPARP, KHNYN, EHBP1L1, SMAD7, IL2RB, ITPR3, HK2, CAST, MYADM, SUPT6H, TNFRSF14, FNBP1, ZBTB32, NCOR2, SNX33, IFFO2, KLF6, NR1D1, IER5, NFKBIZ, ANXA11, MYO9B, ZDHHC5,
TRAF1, TRIP10, CYTH1, KDM5C, CHMP4B, ZSWIM8, ZFP36L1, SMAD3, ALS2CL, MYH9, HDAC7, EDEM1, ACADVL, ZMIZ2, ZBED2, SDC4, BEX3, TMBIM1, PLXNB2, ISY1-RAB43, NUCB1, PPP1R15A, OSMR, KLF13, NR4A1,
ZNF395, RELB, PPP1R16B, PPARD, SPSB1, CTSH, CIC, IL4R, PLP2, MUC1, JUP, MNMIP1, CISH, TRIM29, NR4A2, SEC16A, POM121, RASSF5, SRPRA, SEMA4B, HDAC2, RARA, CRYBG1, SMCR8, ATP1A1,
FKBP3, NFE2L1, MOGS, TYK2, PPP1R15B, SUMO2, ITPKC, NR3C1, IRF4, HMGB1, INPPL1, ERN1, ZBTB7B, RHOB, FOSB, ADAMTSL4, TMEM259, CEBPB, RALGDS, LIF, CNOT12, MVP, BIRC3, ESYT2, ATF3,
MYO1E, CSNK1D, TPCN1, H3-3A, KCTD11, SOCS1, JUN, TGOLN2, EML3, NHSL3, IRF6, HIC1, SNRPD1, PLEKHM2, EHD4, SZRD1, IQGAP1, BCL9L, LCP2, BTG2, TMEM63B, UBE2V2, STAT5A, FAM90A3, KMT2D,
SH2D2A, FAM90A14, SNRPF, ANAPC2, P4HB, ABCC1, ARHGEF2, SLC16A3, JUND, FAM90A18, FAM90A19, SDF4, SRP9, LRP10, ATXN1L, EMP1, MBD2, PTK2B, LDLR, COXFA4, SNRPN, MRPL42, ERF, MEDAG, ELF3,
LDHB, TBC1D2B, PTPN1, EPAS1, TRIM25, ASXL1, GJB2, H2AZ1, ELL, ETV3, PPP1R18, NPC1, SERINC2, PFKL, MAN2B1, CARD11, VDR, TIMM8B, SEC24C, TMEM214, NREP, TMSB15A, ERRFI1, BAZ2A, NIBAN2,
KMT2B, PIEZO1, TGFB1, ARID5A, RRBP1, TRAF3, TNFRSF10B, RELT, NFKBIE, PPP1R9B, ERAP1, PAFAH1B3, PPP6R1, PACS1, CYTIP, POLR2F, PXN, KLF5, CD80, STMN1, ARFGAP1, FLII, ZNF738, HLA-A, RNF19B,
SUN2, CTSD, ARHGEF34P, FAM120A, TGM1, HSBP1, NDUFS5, LASP1, SF1, PRRC2A, RFTN1, UBE2Z, SEPTIN9, BRD2, GRINA, APOL1, SNX9, BCL2, ACTN4, LCP1, CSF1, PICALM, NDUFB6, ZNFX1, AQP3,
CAPNS1, ADGRE5, REXO1, GAK, KDM6B, SREBF1, BTG1, PNPLA6, TBC1D9B, CLASRP, B4GALT1, SRCAP, SSBP1, IER3, INF2, ARHGDIA, EPS8L2, PKP3, HELLS, TUBA1A, ARRDC2, JPT1, IL2RA, RCN2, PTPN23
